Regulon: GT2 binding targets (part 1 of 2)
Species: Arabidopsis thaliana
Database: Plant Cistrome DAP-seq (O'Malley et al. 2016)
Family: Trihelix
Product: Duplicated homeodomain-like superfamily protein
GEO sample: GSM1925678
Assay: DAP-seq on native, methylated leaf genomic DNA
Peaks: 9430
Target rule: peak summit from 1,000 bp upstream to 200 bp downstream of the gene start

Genes with a peak near their start (3584):
4CL1, 4CL5, A/N-InvC, AAE2, AAE3, AAE5, AAP3, AAPT2, AAR3, ABA4, ABCB1, ABCB14, ABCB29, ABCC11, ABCC8, ABCD1, ABCE1, ABCE2, ABCF2, ABCG24, ABCG34, ABCG42, ABCG5, ABCI7, ABF1,
ABI5, ABIL3, ABO3, ABR1, ACA8, ACBP1, ACD2, ACHT4, ACI1, ACP2, ACP3, ACR4, ACR7, ACS10, ACS8, ACT11, ACX5, ADA2A, ADNT1, ADPG1, ADS1, ADS2, ADS4, ADT4, ADT5,
AGAL1, AGK2, AGL102, AGL13, AGL21, AGL23, AGL24, AGL30, AGL33, AGL34, AGL38, AGL39, AGL46, AGL48, AGL61, AGL93, AGL97, AGO1, AGO10, AGO5, AGP18, AGP23, AGP30, AGP31, AGT3,
AGY1, AHL18, AHP3, AIB, AIL7, AILP1, AIR1, AIR9, AL4, AL7, ALC, ALDH5F1, ALIS5, ALL1, ALMT12, alpha-ADR, ALY1, AMT1;4, AO, APC1, APC3, APD1, APG7, APK1A, APO1,
APTX, APX2, APX5, ARA6, ARABIDILLO-1, ARF1, ARF10, ARF11, ARF13, ARF19, ARF2, ARF4, ARGAH2, ARI1, ARI14, ARI16, ARP1, ARR15, ARR7, ARV1, AS2, ASF1B, ASG5, ASHH3, ASHH4,
ASHR2, ASP1, ASPG1, ASPGB1, AT-HSFA7B, AT1G01073, AT1G01355, AT1G01500, AT1G02305, AT1G02380, AT1G02460, AT1G02600, AT1G02630, AT1G02870, AT1G02952, AT1G03340, AT1G03687, AT1G03760, AT1G03830, AT1G03890, AT1G03910, AT1G03935, AT1G03960, AT1G04000, AT1G04171,
AT1G04330, AT1G04425, AT1G04680, AT1G04780, AT1G04830, AT1G04840, AT1G04990, AT1G05170, AT1G05290, AT1G05540, AT1G05770, AT1G05780, AT1G05840, AT1G05925, AT1G05930, AT1G06270, AT1G06320, AT1G06510, AT1G06515, AT1G06840, AT1G06890, AT1G07190, AT1G07580, AT1G07705, AT1G07930,
AT1G07990, AT1G08170, AT1G08180, AT1G08340, AT1G08592, AT1G08870, AT1G08900, AT1G08910, AT1G09590, AT1G09794, AT1G10095, AT1G10310, AT1G10385, AT1G10390, AT1G10580, AT1G10640, AT1G10650, AT1G10652, AT1G10657, AT1G10745, AT1G10750, AT1G10990, AT1G11060, AT1G11112, AT1G11220,
AT1G11360, AT1G11362, AT1G11410, AT1G11550, AT1G11700, AT1G11860, AT1G11925, AT1G11940, AT1G12030, AT1G12080, AT1G12380, AT1G12938, AT1G13130, AT1G13350, AT1G13380, AT1G13390, AT1G13410, AT1G13605, AT1G13607, AT1G13680, AT1G13970, AT1G14120, AT1G14180, AT1G14190, AT1G14430,
AT1G14455, AT1G14580, AT1G14910, AT1G15370, AT1G15470, AT1G15490, AT1G15670, AT1G15680, AT1G15850, AT1G15860, AT1G16000, AT1G16840, AT1G16950, AT1G17270, AT1G17340, AT1G17630, AT1G17665, AT1G17930, AT1G18070, AT1G18290, AT1G18470, AT1G18700, AT1G19025, AT1G19394, AT1G19396,
AT1G19600, AT1G19690, AT1G19715, AT1G19720, AT1G19740, AT1G19960, AT1G20015, AT1G20240, AT1G20250, AT1G20360, AT1G20640, AT1G20735, AT1G20823, AT1G20880, AT1G20967, AT1G21010, AT1G21090, AT1G21440, AT1G21740, AT1G21928, AT1G21930, AT1G21940, AT1G21950, AT1G21960, AT1G22060,
AT1G22080, AT1G22140, AT1G22230, AT1G22250, AT1G22460, AT1G22630, AT1G22700, AT1G22767, AT1G23160, AT1G23270, AT1G23450, AT1G23650, AT1G23780, AT1G23790, AT1G23910, AT1G24000, AT1G24010, AT1G24210, AT1G24300, AT1G24570, AT1G25275, AT1G25300, AT1G25400, AT1G25420, AT1G25480,
AT1G25682, AT1G26270, AT1G26620, AT1G26761, AT1G26790, AT1G26795, AT1G27040, AT1G27070, AT1G27090, AT1G27210, AT1G27220, AT1G27430, AT1G27750, AT1G27820, AT1G27921, AT1G28080, AT1G28304, AT1G28395, AT1G28695, AT1G29160, AT1G29530, AT1G29540, AT1G29640, AT1G29660, AT1G29880,
AT1G29950, AT1G29951, AT1G29952, AT1G30016, AT1G30090, AT1G30130, AT1G30160, AT1G30320, AT1G30455, AT1G30580, AT1G30630, AT1G30640, AT1G30710, AT1G30740, AT1G30800, AT1G30925, AT1G30974, AT1G31130, AT1G31150, AT1G31485, AT1G31540, AT1G31720, AT1G31730, AT1G31840, AT1G32030,
AT1G32090, AT1G32140, AT1G32220, AT1G32360, AT1G32580, AT1G32760, AT1G32928, AT1G33100, AT1G33470, AT1G33607, AT1G33610, AT1G33710, AT1G33880, AT1G34010, AT1G34315, AT1G34320, AT1G34418, AT1G34500, AT1G34520, AT1G34640, AT1G35183, AT1G35210, AT1G35250, AT1G35516, AT1G35630,
AT1G36050, AT1G36150, AT1G36510, AT1G36730, AT1G36732, AT1G36940, AT1G36970, AT1G37007, AT1G37010, AT1G42480, AT1G42700, AT1G42960, AT1G42980, AT1G43000, AT1G43630, AT1G43665, AT1G44120, AT1G44125, AT1G44890, AT1G44940, AT1G44990, AT1G45000, AT1G45015, AT1G45207, AT1G46840,
AT1G46912, AT1G47389, AT1G47410, AT1G47530, AT1G47770, AT1G47820, AT1G48230, AT1G48330, AT1G48598, AT1G48745, AT1G48870, AT1G48912, AT1G49015, AT1G49420, AT1G49560, AT1G49580, AT1G49610, AT1G49680, AT1G49700, AT1G49952, AT1G49960, AT1G49980, AT1G50070, AT1G50100, AT1G50140,
AT1G50390, AT1G50400, AT1G50575, AT1G50580, AT1G50590, AT1G50603, AT1G50659, AT1G50660, AT1G50680, AT1G50690, AT1G51035, AT1G51120, AT1G51290, AT1G51310, AT1G51530, AT1G51538, AT1G52140, AT1G52180, AT1G52190, AT1G52415, AT1G52540, AT1G52565, AT1G52615, AT1G52618, AT1G52620,
AT1G52680, AT1G52720, AT1G53039, AT1G53040, AT1G53070, AT1G53380, AT1G53420, AT1G53430, AT1G53625, AT1G53633, AT1G53935, AT1G54215, AT1G54280, AT1G54410, AT1G54420, AT1G54640, AT1G54700, AT1G54920, AT1G54980, AT1G55045, AT1G55260, AT1G55270, AT1G55360, AT1G55615, AT1G55805,
AT1G55820, AT1G56220, AT1G56385, AT1G56415, AT1G56423, AT1G56610, AT1G57550, AT1G57620, AT1G57650, AT1G57660, AT1G57730, AT1G57760, AT1G58090, AT1G59660, AT1G60060, AT1G60070, AT1G60380, AT1G60400, AT1G60410, AT1G60590, AT1G61093, AT1G61270, AT1G61280, AT1G61353, AT1G61600,
AT1G61620, AT1G61688, AT1G61730, AT1G61890, AT1G61910, AT1G61920, AT1G62030, AT1G62060, AT1G62070, AT1G62320, AT1G62420, AT1G62870, AT1G63060, AT1G63070, AT1G63105, AT1G63110, AT1G63295, AT1G63430, AT1G63660, AT1G63820, AT1G63830, AT1G64065, AT1G64140, AT1G64142, AT1G64180,
AT1G64235, AT1G64290, AT1G64330, AT1G64355, AT1G64530, AT1G64540, AT1G64710, AT1G65010, AT1G65200, AT1G65560, AT1G65810, AT1G65820, AT1G65950, AT1G66045, AT1G66180, AT1G66420, AT1G66855, AT1G66860, AT1G67130, AT1G67148, AT1G67250, AT1G67310, AT1G67340, AT1G67410, AT1G67510,
AT1G67780, AT1G67785, AT1G67792, AT1G68160, AT1G68250, AT1G68340, AT1G68350, AT1G68380, AT1G68552, AT1G68570, AT1G68580, AT1G68600, AT1G68820, AT1G68845, AT1G68930, AT1G68960, AT1G69060, AT1G69070, AT1G69190, AT1G69250, AT1G69252, AT1G69360, AT1G69420, AT1G69470, AT1G69510,
AT1G69587, AT1G69818, AT1G69828, AT1G70000, AT1G70020, AT1G70050, AT1G70500, AT1G70750, AT1G70770, AT1G70780, AT1G70782, AT1G70949, AT1G70970, AT1G70985, AT1G71020, AT1G71420, AT1G71430, AT1G71690, AT1G71710, AT1G71840, AT1G71870, AT1G71900, AT1G71910, AT1G71950, AT1G71980,
AT1G72010, AT1G72070, AT1G72140, AT1G72160, AT1G72170, AT1G72210, AT1G72410, AT1G72600, AT1G72760, AT1G73200, AT1G73325, AT1G74150, AT1G74220, AT1G74240, AT1G74360, AT1G74370, AT1G74440, AT1G74460, AT1G74470, AT1G74630, AT1G74870, AT1G75050, AT1G75060, AT1G75070, AT1G75090,
AT1G75370, AT1G75388, AT1G75420, AT1G75600, AT1G75620, AT1G75710, AT1G75800, AT1G76110, AT1G76220, AT1G76270, AT1G76440, AT1G76450, AT1G76600, AT1G76660, AT1G76880, AT1G76965, AT1G76994, AT1G77150, AT1G77460, AT1G77610, AT1G77620, AT1G77790, AT1G77800, AT1G78070, AT1G78200,
AT1G78400, AT1G78410, AT1G78460, AT1G78810, AT1G78820, AT1G79030, AT1G79130, AT1G79390, AT1G80580, AT1G80970, AT2G01023, AT2G01410, AT2G01480, AT2G01690, AT2G01710, AT2G01800, AT2G01913, AT2G01990, AT2G02060, AT2G02590, AT2G02690, AT2G02730, AT2G02880, AT2G03230, AT2G03250,
AT2G03500, AT2G03931, AT2G03932, AT2G03955, AT2G04063, AT2G04220, AT2G04495, AT2G04800, AT2G04810, AT2G04870, AT2G05050, AT2G05260, AT2G05530, AT2G05540, AT2G05642, AT2G05760, AT2G05914, AT2G05970, AT2G06095, AT2G07280, AT2G07363, AT2G07750, AT2G10020, AT2G10537, AT2G10940,
AT2G10975, AT2G12646, AT2G13450, AT2G13463, AT2G13542, AT2G14290, AT2G14690, AT2G14692, AT2G14710, AT2G14846, AT2G15260, AT2G15270, AT2G15360, AT2G15555, AT2G15695, AT2G15770, AT2G15830, AT2G16005, AT2G16050, AT2G16200, AT2G16505, AT2G16575, AT2G16835, AT2G16890, AT2G16955,
AT2G16960, AT2G17033, AT2G17060, AT2G17110, AT2G17240, AT2G17300, AT2G17320, AT2G17540, AT2G17723, AT2G17880, AT2G18110, AT2G18150, AT2G18162, AT2G18220, AT2G18590, AT2G18690, AT2G18876, AT2G18938, AT2G18940, AT2G19050, AT2G19080, AT2G19150, AT2G19160, AT2G19180, AT2G19220,
AT2G19230, AT2G19270, AT2G19280, AT2G19360, AT2G19440, AT2G19630, AT2G19790, AT2G19970, AT2G20060, AT2G20270, AT2G20390, AT2G20400, AT2G20465, AT2G20616, AT2G20618, AT2G20721, AT2G20722, AT2G20723, AT2G21130, AT2G21185, AT2G21188, AT2G21190, AT2G21195, AT2G21237, AT2G21300,
AT2G21380, AT2G21390, AT2G21420, AT2G21570, AT2G21670, AT2G21680, AT2G21850, AT2G22530, AT2G22600, AT2G22821, AT2G23450, AT2G23520, AT2G23530, AT2G23540, AT2G23950, AT2G23970, AT2G24170, AT2G24330, AT2G24350, AT2G24440, AT2G24615, AT2G24617, AT2G24645, AT2G24696, AT2G24755,
AT2G24810, AT2G24830, AT2G24834, AT2G24970, AT2G25185, AT2G25190, AT2G25270, AT2G25310, AT2G25350, AT2G25430, AT2G25780, AT2G25790, AT2G25800, AT2G25970, AT2G26120, AT2G26135, AT2G26190, AT2G26240, AT2G26340, AT2G26800, AT2G26882, AT2G26940, AT2G27180, AT2G27229, AT2G27240,
AT2G27430, AT2G27520, AT2G27680, AT2G27790, AT2G27940, AT2G28010, AT2G28310, AT2G28330, AT2G28400, AT2G28540, AT2G28570, AT2G28671, AT2G28780, AT2G28920, AT2G29000, AT2G29065, AT2G29800, AT2G30160, AT2G30300, AT2G30430, AT2G30670, AT2G30780, AT2G30940, AT2G30960, AT2G30985,
AT2G31018, AT2G31040, AT2G31050, AT2G31271, AT2G31390, AT2G31432, AT2G31740, AT2G32020, AT2G32240, AT2G32280, AT2G32415, AT2G32710, AT2G32795, AT2G32840, AT2G33300, AT2G33435, AT2G33490, AT2G33520, AT2G33710, AT2G33793, AT2G34000, AT2G34186, AT2G34190, AT2G34250, AT2G34350,
AT2G34370, AT2G34585, AT2G34620, AT2G34800, AT2G35140, AT2G35208, AT2G35680, AT2G35910, AT2G36030, AT2G36410, AT2G36570, AT2G36680, AT2G36695, AT2G36710, AT2G36720, AT2G36980, AT2G37035, AT2G37130, AT2G37200, AT2G37290, AT2G37362, AT2G37435, AT2G37520, AT2G37530, AT2G37810,
AT2G37820, AT2G37960, AT2G38150, AT2G38250, AT2G38950, AT2G39300, AT2G39650, AT2G39725, AT2G39795, AT2G39980, AT2G40120, AT2G40480, AT2G40510, AT2G40520, AT2G40630, AT2G40995, AT2G41380, AT2G41450, AT2G41670, AT2G41710, AT2G41820, AT2G41830, AT2G41870, AT2G41930, AT2G41960,
AT2G42030, AT2G42040, AT2G42080, AT2G42300, AT2G42365, AT2G42550, AT2G42760, AT2G42885, AT2G42960, AT2G43090, AT2G43110, AT2G43250, AT2G43260, AT2G43261, AT2G43300, AT2G43310, AT2G43320, AT2G43440, AT2G43445, AT2G43450, AT2G43730, AT2G43740, AT2G43880, AT2G43945, AT2G44020,
AT2G44030, AT2G44090, AT2G44130, AT2G44140, AT2G44250, AT2G44410, AT2G44420, AT2G44510, AT2G44581, AT2G44670, AT2G45100, AT2G45120, AT2G45340, AT2G45460, AT2G45540, AT2G45685, AT2G45720, AT2G45840, AT2G46000, AT2G46040, AT2G46050, AT2G46250, AT2G46375, AT2G46380, AT2G46535,
AT2G46540, AT2G46690, AT2G46900, AT2G46930, AT2G47050, AT2G47120, AT2G47280, AT2G47320, AT2G47440, AT2G47530, AT2G47540, AT2G47550, AT2G47820, AT2G47830, AT2G47880, AT2G48000, AT3G01060, AT3G01230, AT3G01325, AT3G01350, AT3G01472, AT3G01620, AT3G01630, AT3G01690, AT3G02242,
AT3G02315, AT3G02320, AT3G02468, AT3G02555, AT3G02560, AT3G02650, AT3G02740, AT3G02880, AT3G02890, AT3G03456, AT3G03626, AT3G03670, AT3G03790, AT3G03880, AT3G04270, AT3G04470, AT3G04650, AT3G04860, AT3G04930, AT3G05152, AT3G05165, AT3G05540, AT3G05545, AT3G05570, AT3G05620,
AT3G05625, AT3G05670, AT3G06142, AT3G06200, AT3G06220, AT3G06270, AT3G06435, AT3G06570, AT3G06778, AT3G06868, AT3G07090, AT3G07115, AT3G07120, AT3G07310, AT3G07540, AT3G07660, AT3G07670, AT3G07750, AT3G07760, AT3G07950, AT3G08030, AT3G08600, AT3G08610, AT3G08620, AT3G08660,
AT3G08980, AT3G09000, AT3G09100, AT3G09330, AT3G09620, AT3G09630, AT3G09950, AT3G09960, AT3G09980, AT3G10120, AT3G10526, AT3G10770, AT3G10780, AT3G10880, AT3G10900, AT3G11120, AT3G11402, AT3G11405, AT3G11600, AT3G11860, AT3G11880, AT3G11950, AT3G11960, AT3G12100, AT3G12420,
AT3G12430, AT3G12470, AT3G12760, AT3G12835, AT3G13010, AT3G13226, AT3G13228, AT3G13240, AT3G13340, AT3G13370, AT3G13600, AT3G13610, AT3G13650, AT3G13880, AT3G13898, AT3G13980, AT3G13990, AT3G14220, AT3G14280, AT3G14380, AT3G14600, AT3G14780, AT3G15040, AT3G15440, AT3G15450,
AT3G15530, AT3G15605, AT3G15900, AT3G16020, AT3G16230, AT3G16280, AT3G16310, AT3G16560, AT3G16650, AT3G16670, AT3G16712, AT3G16840, AT3G16851, AT3G16930, AT3G17060, AT3G17370, AT3G17550, AT3G17560, AT3G17800, AT3G17940, AT3G17950, AT3G17998, AT3G18180, AT3G18260, AT3G18350,
AT3G18362, AT3G18620, AT3G18773, AT3G19020, AT3G19030, AT3G19300, AT3G19310, AT3G19340, AT3G19360, AT3G19440, AT3G19520, AT3G19540, AT3G19680, AT3G19895, AT3G19920, AT3G19940, AT3G19990, AT3G20340, AT3G20362, AT3G20365, AT3G20590, AT3G20690, AT3G20898, AT3G20920, AT3G20930,
AT3G21330, AT3G21360, AT3G22100, AT3G22180, AT3G22415, AT3G22810, AT3G22845, AT3G22870, AT3G22968, AT3G22970, AT3G23020, AT3G23060, AT3G23080, AT3G23090, AT3G23175, AT3G23180, AT3G23450, AT3G23530, AT3G23570, AT3G23650, AT3G23930, AT3G23940, AT3G24130, AT3G24240, AT3G24460,
AT3G24640, AT3G24700, AT3G24760, AT3G24790, AT3G24840, AT3G24860, AT3G25150, AT3G25190, AT3G25490, AT3G25577, AT3G25580, AT3G25600, AT3G25610, AT3G25660, AT3G25680, AT3G25727, AT3G25750, AT3G25970, AT3G26000, AT3G26100, AT3G26460, AT3G26470, AT3G26540, AT3G26550, AT3G26610,
AT3G26720, AT3G26742, AT3G26800, AT3G26890, AT3G26910, AT3G26922, AT3G26935, AT3G27331, AT3G27350, AT3G27390, AT3G27416, AT3G27420, AT3G27500, AT3G27570, AT3G27700, AT3G28200, AT3G28310, AT3G28480, AT3G28660, AT3G28690, AT3G28720, AT3G29110, AT3G29180, AT3G29230, AT3G29260,
AT3G29300, AT3G29785, AT3G29797, AT3G29830, AT3G30370, AT3G30380, AT3G30390, AT3G30540, AT3G30730, AT3G30778, AT3G31910, AT3G32036, AT3G32090, AT3G32920, AT3G32930, AT3G32980, AT3G42050, AT3G42780, AT3G42850, AT3G43170, AT3G43220, AT3G43270, AT3G43490, AT3G43540, AT3G43590,
AT3G43750, AT3G43900, AT3G43970, AT3G43980, AT3G44090, AT3G44150, AT3G44160, AT3G44190, AT3G44330, AT3G44370, AT3G44440, AT3G44510, AT3G44710, AT3G44760, AT3G44780, AT3G44784, AT3G44785, AT3G44790, AT3G44850, AT3G44935, AT3G44940, AT3G44950, AT3G45080, AT3G45093, AT3G45110,
AT3G45200, AT3G45210, AT3G45275, AT3G45400, AT3G45443, AT3G45500, AT3G45530, AT3G45540, AT3G45740, AT3G45800, AT3G46080, AT3G46280, AT3G46380, AT3G46430, AT3G46490, AT3G46540, AT3G46860, AT3G46890, AT3G46990, AT3G47580, AT3G48070, AT3G48180, AT3G48185, AT3G48208, AT3G48209,
AT3G48380, AT3G48460, AT3G48510, AT3G48570, AT3G48745, AT3G48860, AT3G48940, AT3G49000, AT3G49050, AT3G49055, AT3G49230, AT3G49350, AT3G49630, AT3G49650, AT3G49810, AT3G49830, AT3G50050, AT3G50150, AT3G50570, AT3G50650, AT3G50651, AT3G50695, AT3G50720, AT3G50730, AT3G50790,
AT3G50925, AT3G51010, AT3G51120, AT3G51140, AT3G51290, AT3G51370, AT3G51440, AT3G51940, AT3G52030, AT3G52170, AT3G52210, AT3G52240, AT3G52250, AT3G52260, AT3G52610, AT3G52990, AT3G53235, AT3G53342, AT3G53940, AT3G53965, AT3G53970, AT3G54040, AT3G54060, AT3G54290, AT3G54310,
AT3G54550, AT3G54790, AT3G54800, AT3G54925, AT3G55020, AT3G55550, AT3G55590, AT3G55665, AT3G55680, AT3G55690, AT3G55710, AT3G55810, AT3G55820, AT3G56010, AT3G56408, AT3G56760, AT3G57020, AT3G57120, AT3G57250, AT3G57400, AT3G57470, AT3G57700, AT3G57880, AT3G57890, AT3G57958,
AT3G58165, AT3G58250, AT3G58260, AT3G58300, AT3G58570, AT3G59000, AT3G59130, AT3G59250, AT3G59260, AT3G59290, AT3G59300, AT3G59415, AT3G59470, AT3G59480, AT3G59580, AT3G59590, AT3G59680, AT3G59926, AT3G59950, AT3G60090, AT3G60260, AT3G60300, AT3G60320, AT3G60420, AT3G60450,
AT3G60580, AT3G60800, AT3G60810, AT3G60961, AT3G61118, AT3G61200, AT3G61240, AT3G61610, AT3G61670, AT3G61700, AT3G61723, AT3G61898, AT3G61920, AT3G61930, AT3G62010, AT3G62260, AT3G62336, AT3G62499, AT3G62500, AT3G62710, AT3G62790, AT3G62900, AT3G62970, AT3G63020, AT3G63340,
AT3G66654, AT4G00070, AT4G00130, AT4G00250, AT4G00755, AT4G00872, AT4G00990, AT4G01090, AT4G01130, AT4G01455, AT4G01460, AT4G01595, AT4G01600, AT4G01703, AT4G01935, AT4G02010, AT4G02040, AT4G02450, AT4G02480, AT4G02610, AT4G02690, AT4G02733, AT4G02750, AT4G02900, AT4G02910,
AT4G02930, AT4G03010, AT4G03030, AT4G03200, AT4G03635, AT4G03740, AT4G03827, AT4G03940, AT4G04190, AT4G05018, AT4G05260, AT4G05497, AT4G05630, AT4G06536, AT4G06701, AT4G06744, AT4G07825, AT4G07965, AT4G08039, AT4G08310, AT4G08330, AT4G08360, AT4G08410, AT4G08455, AT4G08510,
AT4G08520, AT4G08790, AT4G08869, AT4G08910, AT4G08949, AT4G08967, AT4G09860, AT4G09950, AT4G09965, AT4G09970, AT4G10130, AT4G10140, AT4G10190, AT4G10210, AT4G10260, AT4G10265, AT4G10270, AT4G10280, AT4G10500, AT4G10603, AT4G10613, AT4G10720, AT4G10860, AT4G10930, AT4G10955,
AT4G10970, AT4G11100, AT4G11170, AT4G11213, AT4G11430, AT4G11560, AT4G11570, AT4G11655, AT4G11680, AT4G11690, AT4G11810, AT4G11910, AT4G12240, AT4G12450, AT4G12500, AT4G12530, AT4G12617, AT4G12670, AT4G12870, AT4G12890, AT4G12900, AT4G13190, AT4G13261, AT4G13266, AT4G13530,
AT4G13590, AT4G13710, AT4G14000, AT4G14020, AT4G14050, AT4G14060, AT4G14240, AT4G14350, AT4G14403, AT4G14450, AT4G14600, AT4G14620, AT4G14622, AT4G15000, AT4G15160, AT4G15390, AT4G15460, AT4G15475, AT4G15680, AT4G15720, AT4G15960, AT4G16140, AT4G16150, AT4G16195, AT4G16442,
AT4G16444, AT4G16470, AT4G16530, AT4G16560, AT4G16750, AT4G16765, AT4G17140, AT4G17280, AT4G17453, AT4G17480, AT4G17713, AT4G17790, AT4G17810, AT4G17960, AT4G18180, AT4G18250, AT4G18320, AT4G18372, AT4G18375, AT4G18440, AT4G18690, AT4G19110, AT4G19112, AT4G19150, AT4G19440
